Organism: Rattus norvegicus
Source: Rat Genome Database disease ontology annotations
Evidence codes: ISO sequence orthology

Genes annotated directly (1):
- Xiap (X-linked inhibitor of apoptosis): ISO from CTD; ISO from OMIM; ISO from ClinVar PMID:1543760

Disease: X-linked lymphoproliferative syndrome 2
A lymphoproliferative syndrome characterized by X-linked inheritance, immune dysregulation after viral infect that may include lymphohystiocytosis, hypogammaglobulinemia and/or splenomegaly and that has material basis in mutation in the XIAP gene on chromosome Xq25.
Identifier: DOID:0060706
Synonyms: XIAP deficiency; XIAP-RELATED DISORDER; X-LINKED LYMPHOPROLIFERATIVE DISEASE DUE TO XIAP DEFICIENCY; XLP2
Parent terms: is a lymphoproliferative syndrome; is a X-linked recessive disease
